Gene list: lateral element (GO:0000800)
Species: Caenorhabditis elegans
Database: WormEnrichr library GO Cellular Component AutoRIF
Set type: genes linked to the term through PubMed papers that mention both

Genes (11):
- hpo-30 (Clc-like protein)
- unc-62 (Homeobox protein unc-62)
- asp-4 (Aspartic protease 4)
- glrx-21 (Glutaredoxin domain-containing protein)
- mec-3 (Mechanosensory protein 3)
- lin-12 (lin-12/Notch intracellular domain)
- tra-3 (Calpain-5)
- clp-9 (Calpain catalytic domain-containing protein;RanBP2-type domain-containing protein)
- egl-46 (Transcription factor egl-46)
- egl-44 (TEA domain-containing protein;Transcription enhancer factor-like protein egl-44)
- daf-16 (Forkhead box protein O)
